Organism: Caenorhabditis elegans
Source: WormEnrichr library GO Biological Process GeneRIF Predicted zscore
Set type: genes predicted for the term from their co-expression with genes already linked to it

Genes (200):
aexr-1 aqp-12 arl-3 ast-1 B0205.4 bath-38 bbs-1 bbs-2 bbs-8 bbs-9 bro-1 bus-12 bus-17 bus-18 C03A3.1 C08F1.11 C11H1.7 C16D9.3 C17E7.13 C17G1.5 C24B5.4 C27A2.8 C29A12.6 C32H11.16 C44H9.7
C45B11.6 C50B8.4 C56G2.4 calf-1 cank-26 ceh-22 ceh-31 ceh-34 ceh-45 ces-1 che-13 che-2 clhm-1 ctg-1 cutl-10 cutl-13 cutl-24 cutl-3 cutl-9 daf-10 daf-19 dhs-5 dma-1 dmd-4 dmd-5
dsc-1 dsl-6 dsl-7 dyf-1 dyf-13 dyf-18 dylt-2 ebax-1 EGAP9.3 ehn-3 erd-2.1 eri-12 eyg-1 F11C1.7 F13E9.11 F18A11.2 F19G12.11 F20C5.6 F32D1.3 F33H2.8 F36H1.11 F48F7.3 F52B10.3 F53A3.1 F53F10.1
F54E2.2 F55G1.1 F57B9.1 F59B2.8 F59B2.9 fax-1 fbxa-137 fbxb-77 fbxc-20 fkb-4 fkb-7 galt-1 H12D21.10 hda-11 hhat-1 hlh-10 hlh-13 hlh-6 hot-6 ift-20 ifta-2 igcm-4 islo-1 jbts-14 K02E10.4
K02E10.6 K07C11.10 lgc-20 lgc-27 lim-7 lntl-1 lron-8 M03F4.6 mab-21 mig-10 mks-3 mksr-1 mksr-2 mls-1 mps-2 ncam-1 nep-16 nhr-150 nhr-194 nhr-270 nhr-56 nhr-93 nmgp-1 nphp-1 nphp-4
nspg-5 nssp-25 osm-12 osm-6 pha-4 R01H2.8 R07E5.17 R11G1.2 rabr-1 ric-19 rig-5 rml-3 scpl-3 set-20 sfrp-1 sgca-1 sgcb-1 sgn-1 slc-17.1 spig-12 srf-5 srh-25 srsy-1 stn-2 str-6
swip-10 syd-9 T01D1.8 T04G9.4 T06C12.12 T09F5.1 T10B5.4 T20F10.2 tap-1 tba-6 tctn-1 tmem-231 tsp-16 tsp-17 twf-2 ugt-57 unc-115 unc-24 unc-3 unc-42 vab-3 ven-1 vps-25 W04A8.4 W05H12.2
W09D10.5 Y105C5A.1271 Y105C5A.14 Y105E8A.34 Y110A2AL.4 Y116A8C.3 Y23H5B.8 Y40A1A.3 Y41D4B.6 Y47G6A.32 Y51H4A.1 Y51H7C.12 Y58A7A.2 Y6D1A.2 Y71F9AR.2 Y71F9B.9 ZC449.2 ZC477.4 zchc-1A zig-8 ZK1225.1 ZK512.1 ZK792.7 ZK813.5 zmp-5

Gene set: muscle organ morphogenesis (GO:0048644)
